Compound: azithromycin
Species: Homo sapiens
Database: DSigDB
Evidence: approved drug, PubChem bioassay activity

Targets (5):
- CYP1A2 (cytochrome P450 family 1 subfamily A member 2)
- CYP2C19 (cytochrome P450 family 2 subfamily C member 19)
- CYP2C9 (cytochrome P450 family 2 subfamily C member 9)
- CYP2D6 (cytochrome P450 family 2 subfamily D member 6 (gene/pseudogene))
- CYP3A4 (cytochrome P450 family 3 subfamily A member 4)
